Organism: Homo sapiens
Source: miEAA, miRWalk GO mature

microRNAs (69):
hsa-miR-24-3p, hsa-miR-181b-5p, hsa-miR-877-3p, hsa-miR-124-3p, hsa-miR-122-5p, hsa-miR-30c-5p, hsa-let-7a-5p, hsa-miR-598-3p, hsa-miR-30a-5p, hsa-miR-92a-3p, hsa-miR-26b-5p, hsa-miR-138-5p, hsa-miR-10a-5p, hsa-miR-222-3p, hsa-miR-191-5p, hsa-miR-378a-5p, hsa-miR-1-3p, hsa-let-7b-5p, hsa-miR-484, hsa-miR-103a-3p, hsa-miR-1296-5p, hsa-miR-148a-3p, hsa-miR-877-5p, hsa-miR-34a-5p, hsa-miR-130b-5p,
hsa-miR-10b-5p, hsa-miR-128-3p, hsa-miR-92b-3p, hsa-miR-146a-5p, hsa-miR-17-5p, hsa-miR-766-3p, hsa-miR-185-5p, hsa-let-7f-5p, hsa-miR-375-3p, hsa-miR-196a-5p, hsa-miR-26a-5p, hsa-miR-361-5p, hsa-miR-30b-5p, hsa-miR-197-3p, hsa-miR-7-5p, hsa-miR-505-3p, hsa-miR-335-5p, hsa-miR-101-3p, hsa-miR-615-3p, hsa-miR-221-3p, hsa-miR-423-5p, hsa-miR-320a-3p, hsa-miR-20a-5p, hsa-miR-155-5p, hsa-miR-18a-5p,
hsa-miR-744-5p, hsa-miR-421, hsa-miR-21-5p, hsa-miR-1229-3p, hsa-miR-19a-3p, hsa-miR-650, hsa-miR-339-5p, hsa-miR-1260b, hsa-miR-193b-3p, hsa-let-7c-5p, hsa-miR-622, hsa-miR-662, hsa-let-7e-5p, hsa-miR-98-5p, hsa-miR-192-5p, hsa-miR-16-5p, hsa-miR-328-3p, hsa-miR-186-5p, hsa-miR-125b-5p

microRNA set: GO0035064 methylated histone residue binding
